U6 snRNA binding (GO:0017070)
Mus musculus, miEAA, GO Annotations indirect mature

microRNAs (23):
- mmu-miR-1195
- mmu-miR-125b-1-3p
- mmu-miR-1298-5p
- mmu-miR-136-5p
- mmu-miR-139-5p
- mmu-miR-149-5p
- mmu-miR-181a-5p
- mmu-miR-204-5p
- mmu-miR-211-5p
- mmu-miR-223-3p
- mmu-miR-290a-5p
- mmu-miR-292a-5p
- mmu-miR-3089-5p
- mmu-miR-335-5p
- mmu-miR-343
- mmu-miR-434-3p
- mmu-miR-465a-3p
- mmu-miR-465b-3p
- mmu-miR-465c-3p
- mmu-miR-5135
- mmu-miR-541-5p
- mmu-miR-669b-5p
- mmu-miR-804
